Disease: mitochondrial complex IV deficiency nuclear type 21
Species: Homo sapiens
Database: Rat Genome Database disease ontology annotations
Description: A COX deficiency, benign infantile mitochondrial myopathy that has material basis in homozygous mutation in the NDUFA4 gene on chromosome 7p21.3.
Identifier: DOID:0070506
Synonyms: MC4DN21; NDUFA4-RELATED CONDITION
Parent terms: is a autosomal recessive disease; is a COX deficiency, benign infantile mitochondrial myopathy
Evidence codes: IAGP association of genotype and phenotype

Genes annotated directly (1):
- COXFA4 (cytochrome c oxidase associated subunit FA4): IAGP from ClinVar; IAGP from OMIM; IAGP from ClinVar PMID:25741868; 1 more
